GO term: fatty acid elongase activity
Species: Candida parapsilosis CDC317
Database: Gene Ontology annotations
Description: Catalysis of the reaction: a very-long-chain acyl-CoA + H+ + malonyl-CoA = a very-long-chain 3-oxoacyl-CoA + CO2 + CoA. This reaction is the first (condensation) step of the four-step fatty acid elongation cycle in the endoplasmic reticulum that extends fatty acids of C-16 or longer with an additional 2-C unit.
Identifier: GO:0009922
Synonyms: elongation of very long chain fatty acids activity; ELOVL; very-long-chain 3-ketoacyl-CoA synthase; very-long-chain 3-oxoacyl-CoA synthase; very-long-chain beta-ketoacyl-CoA synthase
Parent terms: is a acyltransferase activity, transferring groups other than amino-acyl groups
Aspect: molecular function
Evidence codes: IEA electronic annotation

Genes annotated directly (1):
- CPAR2_807310 (uncharacterized protein): enables, IEA
